2'-deoxyguanosine
Homo sapiens, DSigDB

Evidence: PubChem bioassay activity

Targets (1):
- TDP1 (tyrosyl-DNA phosphodiesterase 1): Potency 3.9811 uM; Potency 6.3096 uM
